Organism: Xenopus tropicalis
Source: Alliance of Genome Resources disease annotations
Evidence codes: IEA electronic annotation

Associated genes (1):
- col5a2 (collagen, type V, alpha 2): implicated via orthology, IEA based on COL5A2 (Hsa)

Disease: Ehlers-Danlos syndrome classic type 2
An Ehlers-Danlos syndrome that has material basis in heterozygous mutation in the collagen alpha-2(V) gene on chromosome 2q31 and that is characterized by the absence of widened atrophic scars.
Identifier: DOID:0080726
Synonyms: COL5A2-related condition; COL5A2-RELATED DISORDERS; EDS2; EDSCL2; EDS II; Ehlers-Danlos syndrome, mild classic type
Parent terms: is a autosomal dominant disease; is a Ehlers-Danlos syndrome
